GO term: negative regulation of cytoplasmic pattern recognition receptor signaling pathway
Species: Homo sapiens
Database: Gene Ontology annotations
Description: Any process that stops, prevents, or reduces the frequency, rate or extent of the series of a cytoplasmic pattern recognition receptor signaling pathway.
Identifier: GO:0039532
Synonyms: negative regulation of cytosolic pattern recognition receptor signaling pathway
Parent terms: is a negative regulation of immune system process; is a regulation of cytoplasmic pattern recognition receptor signaling pathway; is a negative regulation of intracellular signal transduction
Regulates: negatively regulates cytoplasmic pattern recognition receptor signaling pathway
Child terms with annotated genes: negative regulation of toll-like receptor 3 signaling pathway (4); negative regulation of toll-like receptor 7 signaling pathway (1); negative regulation of toll-like receptor 9 signaling pathway (6); negative regulation of MDA-5 signaling pathway (4); negative regulation of RIG-I signaling pathway (8); negative regulation of nucleotide-binding domain, leucine rich repeat containing receptor signaling pathway (4); negative regulation of inflammasome-mediated signaling pathway (23); negative regulation of cGAS/STING signaling pathway (19)
Aspect: biological process
Evidence codes: IDA direct assay; IEA electronic annotation; IMP mutant phenotype

Genes annotated directly (8):
- SEC14L1 (SEC14 like lipid binding 1): involved in, IDA PMID:23843640
- TARBP2 (TARBP2 subunit of RISC loading complex): involved in, IDA PMID:30927622
- RNF39 (ring finger protein 39): involved in, IDA PMID:33674311
- TAX1BP1 (Tax1 binding protein 1): involved in, IDA PMID:27736772
- MARCHF5 (membrane associated ring-CH-type finger 5): involved in, IDA PMID:31881323
- TSPAN6 (tetraspanin 6): involved in, IMP PMID:22908223
- ITCH (itchy E3 ubiquitin protein ligase): involved in, IDA PMID:27736772
- TNFAIP3 (TNF alpha induced protein 3): involved in, IEA

Further genes annotated to more specific terms (62):
FBXL2, ABHD17A, PRMT5, RNF170, NPLOC4, NLRX1, PTPRS, UFD1, MEFV, CSNK1A1, BANF1, GRAMD4, PLD3, LYPLAL1, IRGM, TRIM11, TRIM65, ZDHHC18, TREX1, PPT1, HSPA8, FAM120A, ERBIN, ZDHHC12, PYDC2,
AARS2, GPATCH3, TREM2, PYDC5, ENPP3, LILRA4, SPSB3, MT-RNR2, NLRC3, ZNFX1, CPTP, MIR4691, TKFC, AURKB, ABHD8, LAMP2, PRKDC, SMPDL3A, ZNRF4, PPP6C, PARP1, DHX58, AKT1, RNF125, PCBP2,
PELI2, OGT, UBQLN1, RAB7B, CARD8, RIOK3, F2RL1, IFI16, USP18, TRIM31, C1QBP, PTPN22
